Phenotype: antibody staining reduced
Species: Caenorhabditis elegans
Database: WormBase phenotype annotations
Description: Any variation that results in a decrease in the characteristic expression of a gene product, as detected by antibody staining, compared to control animals.
Identifier: WBPhenotype:0000425
Parent terms: is a antibody staining variant

Genes whose perturbation gives this phenotype (97):
- acs-1 (Medium-chain acyl-CoA ligase ACSF2, mitochondrial): (RNAi) WBPaper00040893
- air-2 (Aurora/IPL1-related protein kinase 2): (RNAi) WBPaper00024607; (RNAi) WBPaper00006181
- ama-1 (DNA-directed RNA polymerase II subunit RPB1): (RNAi) WBPaper00006181
- amph-1 (Amphiphysin): (allele) WBPaper00035466
- arx-1 (Actin-related protein 3): (RNAi) WBPaper00005843
- arx-5 (putative actin-related protein 2/3 complex subunit 3): (RNAi) WBPaper00035433
- ash-2 (B30.2/SPRY domain-containing protein;Set1/Ash2 histone methyltransferase complex subunit ash-2): (RNAi) WBPaper00040327
- atg-7 (Ubiquitin-like modifier-activating enzyme ATG7): (RNAi) WBPaper00040387
- bar-1 (Beta-catenin/armadillo-related protein 1): (allele) WBPaper00003200; (allele) WBPaper00003383
- bmk-1 (Kinesin-like protein): (RNAi) WBPaper00024606
- bub-1 (Mitotic checkpoint serine/threonine-protein kinase bub-1): (RNAi) WBPaper00032463
- bub-3 (Mitotic checkpoint protein bub-3): (RNAi) WBPaper00032463
- C08C3.7 (ncRNA): (allele) WBPaper00001105
- car-1 (Protein LSM14 homolog car-1): (RNAi) WBPaper00026922
- cat-1 (Major facilitator superfamily (MFS) profile domain-containing protein): (allele) WBPaper00001105
- cat-4 (GTP cyclohydrolase 1): (allele) WBPaper00001105
- coh-3 (Rad21/Rec8-like protein C-terminal eukaryotic domain-containing protein): (RNAi) WBPaper00034684
- daf-18 (Phosphatidylinositol 3,4,5-trisphosphate 3-phosphatase and dual-specificity protein phosphatase daf-18): (allele) WBPaper00029116
- dlc-1 (Dynein light chain 1, cytoplasmic): (RNAi) WBPaper00035192
- dnc-2 (putative dynactin subunit 2): (RNAi) WBPaper00034709
- dpy-19 (C-mannosyltransferase dpy-19): (allele) WBPaper00004437
- eat-16 (RGS domain-containing protein;Regulator of G-protein signaling 7): (allele) WBPaper00035489
- egl-20 (Protein Wnt): (allele) WBPaper00003383
- egl-43 (Zinc finger protein egl-43): (allele) WBPaper00001105
- egl-44 (TEA domain-containing protein;Transcription enhancer factor-like protein egl-44): (allele) WBPaper00001105
- egl-45 (Eukaryotic translation initiation factor 3 subunit A): (allele) WBPaper00001105
- egl-46 (Transcription factor egl-46): (allele) WBPaper00001105
- egl-5 (Homeobox protein egl-5): (allele) WBPaper00001105
- ego-1 (RNA-directed RNA polymerase): (RNAi) WBPaper00040569
- emc-6 (ER membrane protein complex subunit 6): (allele) WBPaper00042060
- emr-1 (Emerin homolog 1): (RNAi) WBPaper00033439
- fcd-2 (FANCD2): (allele) WBPaper00035602
- fnci-1 (FANCI helical domain-containing protein): (allele) WBPaper00035602
- fncm-1 (FANCM (Fanconi anemia complex component M) homolog): (allele) WBPaper00035602
- goa-1 (Guanine nucleotide-binding protein G(o) subunit alpha): (RNAi) WBPaper00027739
- ham-1 (Stork-head box protein ham-1): (allele) WBPaper00001105
- ham-2 (Zinc finger protein ham-2): (allele) WBPaper00001105
- ham-3 (SWI/SNF chromatin-remodeling accessory subunit 1): (allele) WBPaper00001105
- hcp-1 (HoloCentric chromosome binding Protein): (RNAi) WBPaper00003772
- him-1 (Structural maintenance of chromosomes protein 1): (RNAi) WBPaper00034684
- htp-3 (HORMA domain-containing protein): (RNAi) WBPaper00034684
- hyls-1 (Centriolar and ciliogenesis-associated protein hyls-1;Hydrolethalus syndrome protein 1 homolog): (allele) WBPaper00035062
- icp-1 (Inner centromere protein ARK-binding domain-containing protein): (RNAi) WBPaper00024607
- ifo-1 (Intermediate Filament Organize): (allele) WBPaper00040999
- let-60 (Ras protein let-60): (allele) WBPaper00001105
- lin-11 (Protein lin-11): (allele) WBPaper00004906
- lin-15A (Protein lin-15A): (allele) WBPaper00037906
- lin-15B (Protein lin-15B): (allele) WBPaper00037906
- lin-56 (Protein lin-56): (allele) WBPaper00037906
- lpin-1 (LNS2/PITP domain-containing protein): (RNAi) WBPaper00033439
- mel-28 (Protein mel-28): (RNAi) WBPaper00040620
- met-2 (Histone-lysine N-methyltransferase met-2): (RNAi) WBPaper00040176; (RNAi) WBPaper00040569
- mig-1 (Frizzled-4): (allele) WBPaper00003383
- mig-14 (Protein wntless homolog): (allele) WBPaper00003383
- mrg-1 (Mortality factor related protein 1): (RNAi) WBPaper00028985
- mrpl-1 (39S ribosomal protein L1, mitochondrial): (allele) WBPaper00042060
- npp-10 (Nuclear pore complex protein Nup98): (RNAi) WBPaper00040620
- npp-2 (Nuclear pore complex protein Nup85): (RNAi) WBPaper00040620
- npp-6 (NUP160 middle TPR domain-containing protein): (RNAi) WBPaper00040620
- ocrl-1 (Rho-GAP domain-containing protein): (allele) WBPaper00035489
- oma-1 (CCCH-type zinc finger protein oma-1): (RNAi) WBPaper00027320
- oma-2 (CCCH-type zinc finger protein oma-2): (RNAi) WBPaper00027320
- pal-1 (Homeobox protein pal-1): (allele) WBPaper00003428; (RNAi) WBPaper00004995
- par-3 (PDZ domain-containing protein;Partitioning defective protein 3): (RNAi) WBPaper00005160
- par-5 (14-3-3 domain-containing protein;14-3-3-like protein 1): (allele) WBPaper00005079
- pgl-1 (Guanyl-specific ribonuclease pgl-1): (allele) WB:WBVar00054562
- rack-1 (Small ribosomal subunit protein RACK1): (RNAi) WBPaper00034709
- rec-8 (Meiotic recombination protein rec-8): (RNAi) WBPaper00034684; (RNAi) WBPaper00030764
- rnp-8 (RRM domain-containing protein): (allele) WBPaper00033205
- rsbp-1 (Abi_C domain-containing protein): (allele) WBPaper00035489
- scc-2 (Nipped-B-like protein scc-2): (RNAi) WBPaper00040110
- sec-16A.1 (Protein transport protein sec-16A.1): (RNAi) WBPaper00038310
- sem-4 (Spalt-like protein sem-4): (allele) WBPaper00001105
- set-16 (PHD-type domain-containing protein): (RNAi) WBPaper00035979
- sex-1 (Steroid hormone receptor family member cnr14): (allele) WBPaper00003262
- smf-1 (NRAMP-like transporter smf-1): (RNAi) WBPaper00035259
- smf-2 (NRAMP-like transporter smf-2): (RNAi) WBPaper00035259
- spn-4 (RRM domain-containing protein): (RNAi) WBPaper00005160
- tac-1 (Transforming acid coiled-coil-containing protein 1): (allele) WBPaper00030890
- tfg-1 (Protein tfg-1): (RNAi) WBPaper00038310
- tlk-1 (Protein kinase domain-containing protein;Serine/threonine-protein kinase tousled-like 1): (RNAi) WBPaper00006181
- unc-105 (Degenerin-like protein unc-105): (allele) WBPaper00049933
- unc-17 (Vesicular acetylcholine transporter unc-17): (allele) WBPaper00041593
- unc-30 (Homeobox domain-containing protein;Homeobox protein unc-30): (allele) WB:WBVar00143025
- unc-40 (Netrin receptor unc-40): (allele) WBPaper00004437
- unc-7 (Innexin;Innexin unc-7): (allele) WBPaper00033075
- unc-73 (CRAL-TRIO domain-containing protein;DH domain-containing protein;Rho guanine nucleotide exchange factor 26;Triple functional domain protein): (allele) WBPaper00004437
- unc-86 (Transcription factor unc-86): (allele) WBPaper00001105
- vab-1 (Ephrin receptor 1): (RNAi) WBPaper00036151
- vab-10 (Calponin-homology (CH) domain-containing protein;GAR domain-containing protein;Microtubule-actin cross-linking factor 1;Nesprin-1;Spectrin beta chain): (allele) WBPaper00040080
- wdr-5.1 (WD repeat-containing protein wdr-5.1): (RNAi) WBPaper00040327
- wsp-1 (CRIB domain-containing protein): (RNAi) WBPaper00005843
- ZC247.1 (63 kDa sperm flagellar membrane protein): (allele) WBPaper00004906
- ZC247.2 (DUF4704 domain-containing protein): (allele) WBPaper00004906
- ZC247.6 (ncRNA): (allele) WBPaper00004906
- zwl-1 (Protein zwilch homolog): (RNAi) WBPaper00032463
- zyg-9 (Zygote defective protein 9): (allele) WBPaper00030890
